Organism: Bos taurus
Source: Gene Ontology annotations
Aspect: molecular function
Evidence codes: IBA biological aspect of ancestor; IEA electronic annotation; ISS sequence or structural similarity

Genes annotated directly (5):
- CLSTN3 (calsyntenin 3): enables, ISS
- NLGN3 (neuroligin 3): enables, IEA; IBA
- SYTL2 (synaptotagmin like 2): enables, IBA
- SYTL3 (synaptotagmin like 3): enables, IBA
- SYTL5 (synaptotagmin like 5): enables, IBA

Genes annotated directly: enables, IEA (4):
- NLGN1 (neuroligin 1)
- NLGN2 (neuroligin 2)
- CPE (carboxypeptidase E)
- LOC100300059 (neuroligin 4 X-linked)

GO term: neurexin family protein binding
Binding to a neurexin, a synaptic cell surface protein related to latrotoxin receptor, laminin and agrin. Neurexins act as cell recognition molecules at nerve terminals.
Identifier: GO:0042043
Parent terms: is a signaling receptor binding
